Organism: Homo sapiens
Source: Harmonizome dataset KEGG Pathways
Set type: pathway
Association: protein-pathway associations from curated pathways
Measurement: association by literature curation

Genes (24):
- ABAT (4-aminobutyrate aminotransferase)
- ACADM (acyl-CoA dehydrogenase medium chain)
- ALDH1A3 (aldehyde dehydrogenase 1 family member A3)
- ALDH1B1 (aldehyde dehydrogenase 1 family member B1)
- ALDH2 (aldehyde dehydrogenase 2 family member)
- ALDH3A1 (aldehyde dehydrogenase 3 family member A1)
- ALDH3A2 (aldehyde dehydrogenase 3 family member A2)
- ALDH7A1 (aldehyde dehydrogenase 7 family member A1)
- ALDH9A1 (aldehyde dehydrogenase 9 family member A1)
- AOC2 (amine oxidase copper containing 2)
- AOC3 (amine oxidase copper containing 3)
- CNDP1 (carnosine dipeptidase 1)
- DPYD (dihydropyrimidine dehydrogenase)
- DPYS (dihydropyrimidinase)
- ECHS1 (enoyl-CoA hydratase, short chain 1)
- EHHADH (enoyl-CoA hydratase and 3-hydroxyacyl CoA dehydrogenase)
- GAD1 (glutamate decarboxylase 1)
- GAD2 (glutamate decarboxylase 2)
- HADHA (hydroxyacyl-CoA dehydrogenase trifunctional multienzyme complex subunit alpha)
- HIBCH (3-hydroxyisobutyryl-CoA hydrolase)
- MLYCD (malonyl-CoA decarboxylase)
- SMS (spermine synthase)
- SRM (spermidine synthase)
- UPB1 (beta-ureidopropionase 1)

Gene list: beta alanine metabolism
The chemical reactions and pathways involving beta-alanine (3-aminopropanoic acid), an achiral amino acid and an isomer of alanine. It occurs free (e.g. in brain) and in combination (e.g. in pantothenate) but it is not a constituent of proteins. (Gene Ontology, GO_0019482)
